# myocardium

Organism: Homo sapiens
Source: Harmonizome dataset GeneRIF Biological Term Annotations
Set type: biological term
Association: gene-biological term associations from literature-supported statements describing functions of genes
Measurement: association by literature curation

The middle and thickest layer of the heart wall, composed of cardiac muscle. (BRENDA Tissue and Enzyme Source Ontology, BTO_0000901)

Genes (137):
KCNA5, PRKCA, TGFB1, PIGF, MIF, ITGA7, GATA6, TP53, ADRA1B, TNNC1, HSPD1, TNNI3K, SCN5A, ADM2, TRIM63, ITPR2, IL18, ACE, SDC4, HCN2, VEGFA, MYLK, BSG, CNR1, IL1RN,
PRKCB, MIR133A1, PPP3R1, SRF, ATP2A2, CXADR, GNAQ, APOO, TEAD4, PPARA, HGF, NES, EPHA2, GJA1, TPPP, HMOX1, CXCL9, NOS1AP, NPPB, TAFAZZIN, ACE2, FBXO32, TBX3, CMA1, TNFRSF1B,
MYBPC3, GJD3, PPP3CB, ITPR3, AGT, CRP, BNIP3, NPPC, KIT, CTF1, COL1A1, MTTP, PRKCE, EDNRA, ERBB4, ITGB1, MYL2, MYL9, MIR494, GRK5, S100A1, MSTN, ADRB1, TNF, ITPR1,
MIB1, TYMP, NLRP3, HSPA4, STAT3, MAPK14, MMP9, INS, CSF3, AKT1, ADM, PPP3CA, AGTR1, ALDH2, NOX5, MAPK1, ADIPOQ, MYH7, EPHX2, PTHLH, TTN, PRKAG2, HADH, CRLS1, TNFRSF11B,
TNFSF10, CNR2, HIF1A, CXCL12, ADRB2, FASLG, KDR, YWHAQ, SLC22A3, RXRA, RAC1, TIMP4, FXYD1, NFATC4, MAPK3, UTS2, CAMK2B, PTEN, PRKCD, CYBB, RETN, MMP1, PLA2G4C, NR3C2, TNNI3,
NOL3, IL10, ERBB2, MIR665, DPP6, ADRA1A, HCN4, VCAN, MEFV, NOS3, PDE3A, ADRB3
